tolerance induction to self antigen (GO:0002513)
Homo sapiens, miEAA, GO Annotations indirect mature

microRNAs (52):
hsa-let-7a-5p, hsa-let-7b-5p, hsa-let-7c-5p, hsa-let-7d-5p, hsa-let-7e-5p, hsa-let-7f-5p, hsa-let-7g-5p, hsa-let-7i-5p, hsa-miR-10b-3p, hsa-miR-122-5p, hsa-miR-1304-3p, hsa-miR-143-5p, hsa-miR-187-5p, hsa-miR-205-5p, hsa-miR-221-3p, hsa-miR-222-3p, hsa-miR-3122, hsa-miR-3135b, hsa-miR-3148, hsa-miR-32-3p, hsa-miR-3652, hsa-miR-3913-5p, hsa-miR-4278, hsa-miR-4330, hsa-miR-4430,
hsa-miR-4458, hsa-miR-4500, hsa-miR-450a-1-3p, hsa-miR-4639-3p, hsa-miR-4643, hsa-miR-466, hsa-miR-4668-5p, hsa-miR-4716-3p, hsa-miR-4731-3p, hsa-miR-4789-3p, hsa-miR-4801, hsa-miR-504-3p, hsa-miR-548c-3p, hsa-miR-548v, hsa-miR-564, hsa-miR-5693, hsa-miR-5698, hsa-miR-625-5p, hsa-miR-628-5p, hsa-miR-6499-3p, hsa-miR-6513-5p, hsa-miR-6732-5p, hsa-miR-6794-3p, hsa-miR-6794-5p, hsa-miR-6805-5p,
hsa-miR-891a-3p, hsa-miR-98-5p
